Gene set: synaptic vesicle endocytosis
Species: Homo sapiens
Database: Harmonizome dataset GO Biological Process Annotations 2023
Description: An endocytosis process that results in the invagination of the axonal plasma membrane to create a membrane-bounded vesicle. This process takes up excess membrane that would otherwise accumulate at the presynaptic terminal due to fusion of vesicle membranes during neurotransmitter release. The vesicles created may subsequently be used for neurotransmitter storage and release. (Gene Ontology, GO_0048488)
Link: http://amigo.geneontology.org/amigo/term/GO_0048488
Set type: biological process
Association: gene-biological process associations from curated gene annotations
Measurement: association by literature curation

Genes (41):
AMPH, AP2B1, AP2M1, AP2S1, BLTP1, CANX, CDK5, DNAJC6, DNM1, DNM2, DNM3, FCHO2, GAK, ITSN1, ITSN2, NLGN1, NLGN2, NLGN3, NLGN4X, NLGN4Y, OPHN1, PACSIN1, PICALM, PIP5K1C, SH3GL1,
SH3GL2, SH3GL3, SNAP91, SNCA, SNCB, SNCG, STON1, STON2, STX1A, SYNJ1, SYNJ2, SYT1, SYT2, SYT5, SYT8, VAMP2
